Phenotype: Impaired platelet aggregation
Species: Homo sapiens
Database: Human Phenotype Ontology gene annotations
Description: An impairment in the rate and degree to which platelets aggregate after the addition of an agonist that stimulates platelet clumping. Platelet aggregation is measured using aggregometer to measure the optical density of platelet-rich plasma, whereby platelet aggregation causes the plasma to become more transparent.
Identifier: HP:0003540
Synonyms: Defective platelet aggregation; Deficient platelet aggregation; Platelet aggregation defect
Parent terms: is a Abnormal platelet aggregation
Child terms with annotated genes: Impaired ADP-induced platelet aggregation (16); Impaired epinephrine-induced platelet aggregation (9); Impaired collagen-induced platelet aggregation (16); Impaired arachidonic acid-induced platelet aggregation (7); Impaired ristocetin-induced platelet aggregation (6); Impaired thrombin-induced platelet aggregation (3); Impaired thromboxane A2 agonist-induced platelet aggregation (3); Impaired collagen-related peptide-induced platelet aggregation (2)

Genes with this phenotype in their diseases (12):
- ABCG8 (ATP binding cassette subfamily G member 8): sitosterolemia 1 (OMIM:210250)
- BLOC1S3 (biogenesis of lysosomal organelles complex 1 subunit 3): Hermansky-Pudlak syndrome 8 (OMIM:614077, 2/2)
- DTNBP1 (dystrobrevin binding protein 1): Hermansky-Pudlak syndrome 7 (OMIM:614076, 2/2)
- FLI1 (Fli-1 proto-oncogene, ETS transcription factor): bleeding disorder, platelet-type, 21 (OMIM:617443)
- GATA1 (GATA binding protein 1): X-linked dyserythropoietic anemia (OMIM:300835, 2/2)
- HPS3 (HPS3 biogenesis of lysosomal organelles complex 2 subunit 1): Hermansky-Pudlak syndrome 3 (OMIM:614072, 1/1)
- ITGA2B (integrin subunit alpha 2b): platelet-type bleeding disorder 16 (OMIM:187800); Glanzmann thrombasthenia 1 (OMIM:273800)
- KCNJ1 (potassium inwardly rectifying channel subfamily J member 1): Bartter disease type 2 (OMIM:241200)
- MGAT2 (alpha-1,6-mannosyl-glycoprotein 2-beta-N-acetylglucosaminyltransferase): MGAT2-CDG (ORPHA:79329, occasional)
- PLA2G4A (phospholipase A2 group IVA): cytosolic phospholipase-A2 alpha deficiency associated bleeding disorder (OMIM:618372)
- RUNX1 (RUNX family transcription factor 1): hereditary thrombocytopenia and hematological cancer predisposition syndrome associated with RUNX1 (OMIM:601399, 14/14)
- VWF (von Willebrand factor): von Willebrand disease 1 (OMIM:193400); von Willebrand disease 3 (OMIM:277480)

Genes in whose patients this phenotype was looked for and not seen (2):
- DIAPH1 (diaphanous related formin 1): autosomal dominant nonsyndromic hearing loss 1 (OMIM:124900, 0/3)
- TUBB1 (tubulin beta 1 class VI): macrothrombocytopenia, isolated, 1, autosomal dominant (OMIM:613112, 0/2)

Further genes annotated to more specific terms (24):
RASGRP2, TBXA2R, SH2B3, GFI1B, CISD2, HPS6, BLOC1S5, P2RY12, TPM4, IKZF5, ITGB3, THPO, LCP2, GP1BA, GP1BB, GP6, EPHB2, MYH9, AP3B1, HPS5, PLAU, CALR, NBEAL2, GP9
